# GOBP_EMBRYONIC_RETINA_MORPHOGENESIS_IN_CAMERA_TYPE_EYE

Organism: Homo sapiens
Source: MSigDB 2026.2.Hs, GO biological process

embryonic retina morphogenesis in camera-type eye

Members (6):
RBP4, LHX1, PROX2, PROX1, HIPK1, HIPK2

Exact source: GO:0060059
